# JAG1

Organism: Homo sapiens
Source: miEAA, miRTarBase mature

microRNAs (27):
hsa-let-7b-5p, hsa-miR-124-3p, hsa-miR-1305, hsa-miR-137-3p, hsa-miR-143-3p, hsa-miR-145-5p, hsa-miR-192-3p, hsa-miR-199a-5p, hsa-miR-199b-5p, hsa-miR-200c-3p, hsa-miR-21-5p, hsa-miR-214-3p, hsa-miR-26a-5p, hsa-miR-26b-5p, hsa-miR-34a-5p, hsa-miR-34b-3p, hsa-miR-3613-3p, hsa-miR-375-3p, hsa-miR-410-3p, hsa-miR-4282, hsa-miR-4480, hsa-miR-4698, hsa-miR-5003-3p, hsa-miR-524-5p, hsa-miR-607,
hsa-miR-8063, hsa-miR-98-5p
